Structure: CEP socket cell
Species: Caenorhabditis elegans
Database: WormBase anatomy annotations
Description: cephalic socket cell.
Identifier: WBbt:0008417
Parent terms: is a socket cell
Child terms with annotated genes: CEPsoVR (303); CEPsoVL (677); CEPsoDR (302); CEPsoDL (693)
Further genes annotated only to more specific terms: 772

Genes expressed here: enriched, WBPaper00061340 (298):
nssp-35, R05D3.9, ceh-8, T23F11.4, gadr-5, gpx-3, cutl-23, cepr-104.2, Y105E8A.1, magu-2, fbxb-7, nlg-1, lim-7, Y40A1A.3, ugt-59, hrg-1, C32B5.6, gly-6, C46H3.2, F48C5.2, vav-1, lin-26, aff-1, Y11D7A.3, dep-1,
myrf-1, gcy-22, K02E10.6, chdp-1, cutl-24, nhr-11, aat-3, R07D5.2, bam-2, T03D8.6, C33D9.13, aqp-2, dis-3, egl-1, nhr-154, pros-1, fah-1, C07A9.13, cpn-1, memo-1, F59E11.7, nhr-23, T23B3.2, F23F1.4, blmp-1,
T04F8.9, T07A5.1, F21D5.9, fbxo-11.2, cutl-9, phlp-2, bed-3, cyk-1, F56C4.1, hlh-16, C29F7.3, inx-5, ras-1, C34C12.6, Y52B11A.12, T02E1.8, R12C12.5, C32B5.18, ten-1, mec-8, lgl-1, ver-3, C02F12.8, cyp-33A1, vab-1,
W08A12.3, aqp-6, nhr-221, crb-1, txbp-3, hil-7, magu-3, F34H10.3, zig-10, coh-1, ptr-22, T09B9.1, clc-7, spi-1, F56C11.5, ugt-50, fkb-7, cdh-3, hst-3.1, ceh-43, F21G4.1, mes-1, dap-1, C07G1.15, C14A4.13,
Y51A2D.21, unc-129, C13G3.1, K08E5.5, egl-26, C48B4.13, spr-1, ceh-31, cutl-29, clc-5, T01D3.3, R11G1.7, ZC443.4, fbxb-101, par-1, F32D1.3, Y22D7AL.6, C06E7.4, nhr-35, dhs-27, C09F12.2, C47F8.1, F48G7.4, lin-33, hmbx-1,
set-15, skat-1, nape-2, C11H1.7, ntl-2.2, ceh-30, nrf-6, cutl-3, lit-1, kel-8, sym-2, bah-1, F35D2.3, cal-5, skr-21, clc-8, F07C6.4, kup-1, fkh-6, Y52B11A.20, ced-6, W04A8.4, Y50D7A.10, F36A2.10, inx-13,
hmr-1, gfi-2, cutl-16, M01H9.5, igcm-1, elt-6, W03G11.4, ZK512.1, let-413, R03H10.2, ptr-15, R09A8.5, tol-1, R11G1.2, mex-3, magi-1, ddo-3, Y110A2AL.4, tth-1, C01G10.15, cyp-43A1, F49F1.7, slt-1, lir-1, atn-1,
fbxb-56, F15B9.11, ethe-1, F59F5.7, Y38H6A.5, C54D10.10, lron-11, K12G11.6, acl-11, spp-24, fhod-1, peb-1, msa-1, ncx-3, cutl-20, exc-7, F13E9.11, F53A10.2, kvs-2, B0198.3, C07A9.5, ral-1, set-20, ztf-29, rig-4,
Y41D4A.3, uig-1, B0395.3, nrfl-1, hot-6, Y65A5A.1, chtl-1, mab-31, pdi-2, unc-39, cdh-1, F59B2.8, meg-4, flp-15, inx-12, dpy-10, nsy-4, Y37A1A.4, dre-1, sax-3, T02G5.14, F57F5.3, T04G9.4, mab-20, C29E4.15,
wrk-1, C14H10.2, idpp-15, nhr-25, mls-2, srx-76, F58H1.5, Y43F4A.1, hbl-1, ptr-9, lin-42, col-98, clc-2, par-3, C05B5.4, vab-3, scly-1, Y71A12B.15, prkl-1, C01G10.4, shn-1, pac-1, F13A2.10, lpr-6, ZC449.5,
igcm-3, srlf-31, col-150, egl-38, clec-266, F49C5.12, C05D9.4, C33D9.6, egl-18, zmp-5, gpx-5, clp-10, ZK856.7, lat-1, dlg-1, Y50E8A.1, skpo-3, T19A6.1, cutl-28, T10B10.8, zig-8, cpg-20, F53A2.1, D1046.16, gtnt-51,
Y105C5A.1268, C24H10.3, F52C9.5, R05G6.10, Y51A2A.16, sox-2, gln-6, mua-3, hhat-2, glam-5, ndg-4, B0228.1, fbxb-2, sssh-1, fbxc-40, B0353.1, spig-17, mdss-1, ifbp-1, cutl-21, lpr-3, C17G1.5, F21A3.3
